Organism: Homo sapiens
Source: DIANA-TarBase v9

Targets supported by HITS-CLIP (1):
ATP2A2

microRNA: hsa-miR-122-3p
